Relations of Homo sapiens PCYOX1 in curated interaction databases, through Pathway Commons

PCYOX1 interacts with ALPP (BioGRID) [PMID 33961781]; ANTXR1 (IntAct/BioGRID) [PMID 26186194, 28514442, 33961781]; APOA2 (BioGRID) [PMID 33961781]; APOC3 (BioGRID) [PMID 33961781]; AQP12B (BioGRID) [PMID 33961781]; ARF5 (BioGRID) [PMID 33961781]; ASCL4 (BioGRID) [PMID 33961781]; B3GAT1 (BioGRID) [PMID 33961781]; BIRC3 (BioGRID) [PMID 30948266]; BLVRA (IntAct/BioGRID) [PMID 26186194, 28514442, 33961781]; C9orf78 (BioGRID) [PMID 35241646]; CALR3 (BioGRID) [PMID 34079125]; CANX (BioGRID) [PMID 35271311]; CCR1 (BioGRID) [PMID 33961781]; CD226 (BioGRID) [PMID 33961781]; CEACAM8 (BioGRID) [PMID 33961781]; CFTR (IntAct) [PMID 36012204]; CLU (IntAct/BioGRID) [PMID 28514442]; CYB5R3 (BioGRID) [PMID 31536960]; CYP26B1 (BioGRID) [PMID 33961781]; DLK1 (IntAct/BioGRID) [PMID 26186194, 28514442]; DNAJB9 (BioGRID) [PMID 33961781]; DUSP22 (BioGRID) [PMID 27432908]; DYNC2LI1 (IntAct/BioGRID) [PMID 28514442, 33961781]; EMC4 (BioGRID) [PMID 27342126].
PCYOX1 interacts with ENTPD4 (IntAct/BioGRID) [PMID 28514442, 33961781]; FBXO2 (BioGRID) [PMID 33961781]; FBXO6 (BioGRID) [PMID 32409323, 33961781]; FDPS (IntAct/BioGRID) [PMID 28514442, 33961781]; GJB3 (BioGRID) [PMID 33961781]; GPC3 (BioGRID) [PMID 33961781]; HADHB (BioGRID) [PMID 31536960]; HOXA1 (IntAct/BioGRID) [PMID 32296183]; HOXD4 (IntAct/BioGRID) [PMID 30021884]; HSPA1A (BioGRID) [PMID 32687490]; HSPA1B (BioGRID) [PMID 32687490]; HSPA7 (BioGRID) [PMID 32687490]; IDS (BioGRID) [PMID 33961781]; ISLR (BioGRID) [PMID 26186194]; KIF1C (IntAct/BioGRID) [PMID 30021884]; LRRC59 (BioGRID) [PMID 34079125]; LRRTM3 (BioGRID) [PMID 33961781]; MAGEE1 (BioGRID) [PMID 33961781]; MAPT (IntAct) [PMID 35063084]; MGST1 (BioGRID) [PMID 31536960]; NDUFV2 (BioGRID) [PMID 22939629]; NHERF1 (BioGRID) [PMID 22939629]; NR3C1 (BioGRID) [PMID 35124280]; OGT (BioGRID) [PMID 32994395]; PDGFRA (BioGRID) [PMID 33961781].
PCYOX1 interacts with PDIA4 (BioGRID) [PMID 34079125]; PINK1 (BioGRID) [PMID 33961781]; PLAUR (IntAct/BioGRID) [PMID 26186194, 28514442]; PLTP (BioGRID) [PMID 26186194]; PRG2 (BioGRID) [PMID 33961781]; PRKN (BioGRID) [PMID 35256949, 35509820]; PTDSS1 (BioGRID) [PMID 33961781]; RHOBTB3 (IntAct/BioGRID) [PMID 28514442, 33961781]; S100A9 (BioGRID) [PMID 33961781]; SARAF (BioGRID) [PMID 33961781]; SCGB2A1 (BioGRID) [PMID 33961781]; SEC61B (BioGRID) [PMID 34079125]; SH2D3A (BioGRID) [PMID 33961781]; SPAG6 (BioGRID) [PMID 33961781]; SYNE3 (BioGRID) [PMID 34079125]; TGOLN2 (BioGRID) [PMID 35696571]; TMEM106B (BioGRID) [PMID 33545068]; TRAC (BioGRID) [PMID 26186194]; TRDN (IntAct/BioGRID) [PMID 28514442, 33961781]; TRIM67 (BioGRID) [PMID 36215168]; TSPAN8 (BioGRID) [PMID 33961781]; UBAC2 (IntAct/BioGRID) [PMID 26186194, 28514442]; UPK1A (BioGRID) [PMID 33961781]; UST (IntAct/BioGRID) [PMID 30021884]; VAPA (BioGRID) [PMID 34079125].
PCYOX1 interacts with VDAC3 (BioGRID) [PMID 31536960]; YARS2 (BioGRID) [PMID 33961781].